Organism: Homo sapiens
Source: miEAA, miRWalk GO mature

microRNAs (12):
- hsa-miR-1-3p
- hsa-miR-124-3p
- hsa-miR-142-3p
- hsa-miR-148a-3p
- hsa-miR-148b-3p
- hsa-miR-181a-5p
- hsa-miR-21-5p
- hsa-miR-26b-5p
- hsa-miR-27a-3p
- hsa-miR-324-3p
- hsa-miR-3615
- hsa-miR-98-5p

microRNA set: GO0051387 negative regulation of nerve growth factor receptor signaling pathway
